glomangioma
Homo sapiens, Rat Genome Database disease ontology annotations

A benign perivascular tumor that is a morphologic variant of the glomus tumor characterized by the presence of dilated veins, surrounded by small clusters of glomus cells. Glomangiomas are most often present in patients with multiple lesions.

Identifier: DOID:2436
Synonyms: Glomus Tumors, Multiple; Glomus Vagale Tumors; Glomuvenous Malformation; Glomuvenous malformations; GVM; multiple glomangiomas
Parent terms: is a autosomal dominant disease; is a glomus tumor; is a benign perivascular tumor
Child terms with annotated genes: familial glomangioma (1)
Evidence codes: EXP inferred from experiment; IAGP association of genotype and phenotype

Genes annotated directly (1):
- GLMN (glomulin): EXP from CTD; IAGP from ClinVar; IAGP from OMIM; 6 more
